CEREBELLAR ATAXIA, BRAIN ABNORMALITIES, AND CARDIAC CONDUCTION DEFECTS
Homo sapiens, Rat Genome Database disease ontology annotations

This disease is an autosomal recessive, primarily neurologic disorder with variable manifestations.

Identifier: DOID:9003258
Synonyms: CABAC
Parent terms: is a cerebellar ataxia; is a Heart Block; is a brain disease
Evidence codes: IAGP association of genotype and phenotype

Genes annotated directly (1):
- EXOSC5 (exosome component 5): IAGP from ClinVar; IAGP from OMIM; IAGP from ClinVar PMID:25741868
